Organism: Homo sapiens
Source: TFLink, small- and large-scale evidence (part 1 of 3)

Targets (10933):
CAMKK2 BATF2 DGCR2 C1orf52 OTOGL CBARP PLEKHA7 MIX23 CD58 ZNF44 IFTAP GLIS2 MKRN1 HLA-F PSMD12 ABLIM1 XPO6 TRIM58 LNPK BAX SSBP1 HMGA2 MTHFD2L KCNQ2 DCAF11
C12orf43 ANGPTL6 NRXN3 SNX1 SEMA3B DCSTAMP ACP6 PUS1 ZNF691 SAMD4B MT1M ENAH ATP13A1 SMIM7 SLC31A1 NBEAL2 TNNC1 RPS29 AKAP11 RAD51AP2 COMMD6 TG E2F3 ARPC5L MAP3K7
SLC12A9 ENOPH1 SLC27A4 UTP18 ASNSD1 PCDHA11 SNRNP70 RNF125 SETD2 HINT1 TMF1 SELENOF TMPRSS4 NTNG1 CHCHD3 UCN2 PPP6R2 SYT14 CHRNA6 TMEM14A MYO18A CTNND1 NHSL3 RPL41 NEIL1
RAET1L GTF2E2 TBCK RFC4 HOXB9 HES1 PDGFB PIGT TRMT10A PHPT1 GPR87 LOX LACC1 RGS4 ELOVL5 MRPS35 ATP6AP1 TPH2 PTBP2 PPP2R5E ZSCAN32 BRME1 RNF185 HDAC11 DCAF17
CDS2 CEP89 SCAND1 ACHE SEC11C CTIF HDAC8 BLTP1 CD55 MCM3 NADSYN1 SLC19A2 PITX1 IL1B TMEM87B GTPBP10 NDUFAF6 BUB3 S100A2 SAMD11 ADAMTS4 TPGS1 G6PC3 BAHCC1 ETV6
AGFG1 ANPEP ETFRF1 RINT1 MINDY1 EGFR PCDHA5 NAA15 SLC20A1 CEBPD TTLL13 MEIS2 SETMAR SYNJ2 DUS4L TBL2 LCE1E RABGEF1 TIMM13 RASGRP1 MBP B3GALNT2 ZNF155 PLXNB1 APOL3
MARK2 FGR ATP2C2 ATP5F1A VPS35L EIF1B FCHSD2 CUL7 DMC1 SCGB2A2 IGFL3 EMP3 TRAJ21 ZNF74 OAF FAM89A CCL15-CCL14 ADAM17 NUBP2 CORO1C BPGM CCDC169 SMIM10L2B NPHP4 PLEK2
HDDC3 CTDSP1 PKP1 ZNF154 EVI5L RAMAC CDK12 SIPA1L2 TXNDC12 IFT122 BPTF PRCP CFAP69 NDUFB2 MAP2K7 JMY MAPK1 MNDA GGT1 AKR7A2 MYD88 PURG TSLIG1 SOCS7 USP21
INPP1 TCHP MARCHF8 ACTR1B PIK3CD CCDC28A WASL RERGL RGS19 TXNL4B FGF1 TMCC2 TTC9B GNAI2 CFAP144 KCNG3 SETDB2 SFRP4 ISOC2 FHL3 COPG1 PIR TRIM45 IFI16 SLC37A2
MPG GTF3C4 HDLBP SLC36A3 RAB2B FAM114A2 CYBA CSF3R ZNF19 TMPRSS3 TMEM69 NHLRC4 PTPN13 ERFL PRIM1 MAGEF1 PCDH1 PAFAH1B2 ODR4 FOXRED1 GABRR1 ABCG2 PAPOLA CARD10 CORO7-PAM16
METTL26 LYPD3 ARL6IP6 NR4A2 TMEM97 FBXO30 FGD6 GHR N4BP1 MCCC1 KAT14 KCTD2 NRL CD70 GYPB WSCD1 TCF12 ZNF217 RAB6A PSMD6 ARL14EPL ZNF862 CLIC4 ZC2HC1C AOAH
CPA4 MYEF2 LSM10 IDH3B RBM38 EIF4A1 SLC22A23 EFCAB11 SLC9A8 TMEM102 C17orf58 SET ZNF701 NUP107 STK38 CRAMP1 GFOD2 OXNAD1 CZIB SSR4 SLITRK6 AKR1B1 ORMDL1 ANKRD40 RMI2
RAB21 NIT1 SIRT3 FIS1 CEP152 TUBA1A AP4M1 CPEB2 RABEP2 PFDN5 GAREM2 TSPYL1 PRIMPOL ASIC5 DCAF7 PFKFB3 TSPAN4 TMED5 SOHLH2 HNRNPDL MMRN2 ZNF350 WDFY3 HEMK1 SENP8
HJURP MED27 FAAP100 MOB3A MAPKAPK3 JAGN1 MIPEP ADAM22 MITF CDH3 MRPL19 SMG9 NCEH1 IFI44 NAIF1 ING1 KIF21A AHSA1 GEMIN7 CCDC69 PRDM10 DNAAF5 CA1 STX1B LMBR1
C5orf15 FNDC4 DBF4 OGDHL ADPRS UBE3A PPP2R5B WDR55 RAB5C COPS3 NUDT16 AXDND1 RPL24 HAND1 HOOK2 FANCB DENND6B STK24 SLC4A7 CSNK1G1 ZNF786 CRADD SLC25A5 PKP2 MADCAM1
CPNE1 CRTC3 RIN3 COMMD4 SASH1 RAPGEF3 ADAMTS1 STRN4 TMEM186 ZNF687 LCN15 SCFD2 AMT PPM1H KLLN DGLUCY RCSD1 PLD1 TP53BP2 POU3F2 PDIK1L EMP1 ZDHHC4 SCD5 ANAPC7
PTPDC1 CILK1 PNKD TMOD4 RHBDF1 BNIP2 SEMA6B AIRIM LTA4H TRAJ49 GABRB3 ITPRIP GAB1 RAB5B EIF4H RBBP4 KIF11 SLC75A1 HSPE1 ZBED2 PLG ETFB TOB1 TCERG1 PTPN18
ARSL TELO2 GLUL PPP2R5C CADM2 BASP1 CWC27 SCYGR10 TENM3 MYL6B ASF1B OPRL1 LYPD6B ZNF397 TMEM208 SREBF2 KRABD2 ALG9 SERPINB8 GARRE1 ZC3H7A CCDC80 ITPR2 ADGRB2 CDCA7
SLC30A9 AFMID WASHC2A IGBP1 COQ10B HSBP1L1 NOL6 KDM1A SLC26A4 RPS6KA4 OPN3 CEP85 CES4A ATG14 CAGE1 PLSCR4 LHX6 MBNL3 LIPH MAP3K4 DAGLB SMARCD1 FOXB1 ZNF304 MKRN2
SRFBP1 ATP13A2 SPRR2A MALT1 MZT2A NEURL3 ATF6B DLL4 KRABD4 EMC9 WDR31 CBL CTTNBP2NL DYNC1LI2 ACAA2 KLHDC4 HTR4 TBP EBI3 ZNF644 SAMD3 PEX12 SLC25A26 KPTN PPFIA3
PHC3 TKTL2 ANAPC2 PHLDB2 MAMDC4 CYCS TTC5 RANBP2 IRF2 PIH1D1 CCNG2 OSBP2 SLC25A45 EBPL WNT2B CYB5A ANKRD13C-DT BANP SEC11A TRABD MMP3 ARF1 PTPN12 OR14I1 RRM2
SUPT20H TRAJ9 NUDCD2 APOBEC3B ZCCHC18 UBQLN1 EBNA1BP2 PARP1 PTPRQ KCNQ4 DYNC2LI1 PLEKHG3 WWC1 ERMARD YEATS4 RPF2 IQCH SBF2 TINAGL1 TP53RK CPEB4 PBX2 QDPR RASGRP3 FCRLA
VNN2 RSBN1 LARP1 CNN2 LSM14B MECR MTHFS MDM2 C8orf58 PRKRA SLAMF9 LMO4 TMC1 TGM5 SRSF8 RIOK1 HNRNPL IL6 NFYA EXOSC10 EIF2B5 H3-4 FHDC1 SCARF1 ANKRD62
ANKRD26 TACO1 RAPGEF6 MSL2 TRAF1 SKIC2 SYDE2 SDAD1 CCDC86 KLRK1 LMBRD1 PPM1M USF1 RNF166 SPG21 DDX18 DCAKD ENO1 GAS7 NDFIP2 ZNF670-ZNF695 BRD4 PSMD7 UGCG PRR3
CLDN7 NDUFS3 WAS DENND2D ARHGEF7 WASHC2C CNGA1 RPS18 SREK1IP1 SEC22B ODAPH PXN CPT1B NAE1 LCN2 PPP1CB PGRMC2 ALK PDE2A HECA GALNT8 FDX2 RNF17 MTCH2 INSYN2B
CHIT1 TZMP1 UGT2B11 SCLT1 CRIP1 NCOA7 GALK1 PCMTD1 FLNB BHLHA15 ISCA1 MAPK8IP3 AAK1 NME6 ATP7A SEPTIN11 MMP11 CSF2RA PPDPF TEX14 CSAD FURIN FARS2 OR4K5 CWF19L1
HEY2 ANO10 LRRC45 SERPINB5 PSMD3 PLCH1 GDPD4 GSDMC CHAMP1 SPINT1 SNF8 PADI1 E2F1 UBE2Z PAFAH1B1 TEDC1 CYC1 NEMP2 DDX50 MRRF TFE3 TMED10 IGLV3-32 GOPC UNKL
ADGRL2 LLGL2 GLYATL1 BMPR1B MT-ND5 FBXO11 ZNF526 KAT2B ZNF34 NECAB3 COP1 IDH3A MSL1 TRAJ12 SRC TCF7 JMJD7 GTF2H5 MYCBP DYNLT4 ZNF182 TRIM41 DIS3L HOXC6 PIN1
CDK14 RRP1B VPS26B FFAR2 CCDC82 MLLT3 NFE2L3 MRM1 NUFIP1 DHX34 SLX4 PPIE MAT2A ZC3H11A HDGFL3 CYB5D1 DNAJC6 DGKQ MIS18BP1 SETD7 TRIQK XRCC6 RING1 ILK KCNH3
FAM228B HSD3B7 SLC25A48 NR4A1 USP12 RAB4B DENND1B ZNF490 ATP2C1 IL4I1 KPNA7 COQ8B TBC1D9 LRIG1 PPFIA4 FAM20B ZNF578 RANGAP1 BTBD19 B9D1 ZNF655 ZXDA BCKDK MTG1 CDKN2A
FAXC PKDCC LRRC8B TRIM67 IFIT1 POLG SPN EVA1C CCDC174 GDPD3 BRD2 ZNF532 TTC28 SUPT6H SLC25A51 PAPPA ITGA5 ARF6 TFEB SIN3A PROS1 SRD5A1 AGTPBP1 BMP4 GLRX3
FHL1 ARL8A STUB1 HP1BP3 NFIL3 PRC1 PSMC6 FADS1 GALC STX3 ONECUT3 SLC18B1 RUFY4 TAP1 ZKSCAN2 SLC27A1 PPHLN1 GADD45GIP1 CXXC4 KLHL26 TUBGCP3 EPS8 CARNMT1 SEL1L3 DIDO1
NAPA FEM1B MRPL36 TSACC PUDP TXLNG MANBA QSER1 THRB NUDT4 OSCP1 ZNF276 SLC29A3 PER1 CREBBP TMEM222 MED30 CLASP2 TMEM41A NUCB1 SNX15 BTBD16 STK32C POLD1 SH3BGRL3
RGS10 AHNAK2 SMARCA4 SLC3A2 ZNF587B TNFRSF10A PTDSS2 TUBD1 PYCR1 IGLV3-19 S100P ENDOV PALD1 SLC35E1 VCPIP1 KLRG1 IDUA KAT5 NAGLU ZNF77 CABP1 DOHH SUMF1 C5orf46 SWT1
EXOC5 VWA5B2 VPS29 TAF15 MCOLN1 RELL2 MDC1 LETMD1 NOP16 MMADHC FRMD6 APOA5 FCAMR PWP1 RELN INTS8 CHRNA5 VPS52 ODAM CENPS LARS2 SALL4 MRPL3 TMEM67 BBS7
PRKCI CLN8 CHSY3 SHPRH ZFP42 ATG16L2 UBE2D4 MGST3 BHLHE40 ZNF487 CHKB LAMA4 SYNC TRMT10C ZNF212 ARL1 CLCC1 TRGJP AMD1 WBP2 ADGRG1 SRSF6 RPAIN TMEM71 SLC22A24
CANX MYO5B PCMT1 NOS1 MAP4 PNKP NEURL2 IGLV1-51 SOX7 FAM131A IL36A TAL1 PON2 NUSAP1 CDV3 SAR1A DRC9 NFATC2 PANK2 IFRD1 NDUFS8 TGM2 ETHE1 HERPUD2 ACYP1
BOLA1 SNX3 FOCAD WDR37 CCDC125 MAEL PRLR TMEM59 PYGB ILF2 PMPCB GALNT4 ATP1A3 IL1R2 MYEOV ZNF26 SMPD1 RANGRF SOX18 SIDT2 NFYC ALOXE3 CDC50A METTL2A AMH
VPS25 GPR137 HOXA5 ZNF581 GBP6 MX2 CYREN PPP1R27 TSEN54 DMBX1 ARPC5 ELK4 UAP1 TRPM8 PCGF3 CLTC CSTF3 SOD1 TXNDC9 LRRC70 IL3 MND1 ZNF629 PELI1 ZNF280A
ZNFX1 GINS3 OR6C70 TFAP2D KRT7 RNF113A HMGN4 MLH3 CDC23 LDLRAD2 RANBP10 NUP85 TBC1D22B MTMR7 MS4A1 LMNB1 PDF RNF216 RAB39B PLEKHF1 TP63 BBIP1 SPECC1 RELA TMEM116
TAB1 VPS37C SAFB2 PRPF18 C1orf159 CPSF2 ZFR ARHGEF19 DNAJC25 EMC8 PHF24 RMI1 DNAAF8 P4HB SLC25A25 BMAL1 HMOX1 SEC61B RNF146 PICALM CNNM3 ENTPD6 GLP2R ZNF546 ZNF696
DNMT1 CLMP BLOC1S2 SDHD EXT1 DRAM2 GLB1L MYO15B AGR2 DPAGT1 R3HDM1 MAN1A1 TECPR1 PLEKHN1 ATP6V1D TLNRD1 KLHDC9 DCUN1D4 GRN STXBP3 ARHGAP5 MRPL18 NICN1 TTC9C SLAMF7
ANKRD42 C5orf22 EID1 BPHL HEBP2 ARL4A TAX1BP1 PHF1 TYW2 B4GALT1 ARHGAP1 CISH FERMT2 CYTIP CALU CUL9 CEP63 SH3BP5L MPPE1 NGRN IER5 UBXN1 CCNI2 VGF UCHL3
OAS1 IL23A UROD PON3 DCLRE1B POGLUT3 TGFBR2 WFDC3 PEF1 GHDC RPL30 IL17D TPM1 EMX1 TMEM134 ANO6 PLIN1 HNRNPA1 OLA1 THRA RMND5A SLC38A5 ELF2 LTBR DCAF8
MYG1 TTLL7 NCDN SPATA31H1 BTAF1 ADD3 ZBTB21 IFI27L2 FBXO6 ATP8B4 GHRL PIGBOS1 SLC17A7 ABCA2 PRIM2 UPP1 SYCE3 SH3GL1 KAT6A CBX8 TIMM8B UBXN4 SLC12A2 NUP88 SLC9A5
U2SURP NDE1 ADORA1 CFAP43 SMIM14 C2orf76 RRAS2 PEAR1 DOK4 LEKR1 LEF1 LASP1 RBM23 SLC44A1 VIRMA SEC61A1 MGAT5 UTRN ATG4D DNAJC18 PLAU PCDHAC2 ANGPTL2 SLC25A16 UBE3B
TUBA4A DNAJC27 SEC63 INSL4 RUNX1T1 RALGDS CCDC180 KY EPM2AIP1 TCP11L1 WDR48 MYPN SOWAHC NAPRT MYLK3 TSFM NR4A3 MYPOP ERCC5 MXD3 CPED1 GFY TMEM238 TRAJ47 SGK3
G0S2 LYLDT1 C2orf15 CIMIP4 METTL22 XPO1 SLC7A2 ZCCHC9 UBE2L6 PRCC PCNX4 TRAJ33 MCM2 METTL3 LPXN PKMYT1 PDE11A UBASH3B RALGAPB GEMIN4 CENPT PRELID3A SLC35A4 THSD7B USP34
MMP13 SUDS3 SLC19A1 GORASP2 NR0B2 DHX33 PGLS MARCOL IMPA2 RPL27 RPL35 IPPK MCOLN3 EEF1AKMT3 MYO6 SLC25A12 BCAP29 ESPL1 WDR82 STEEP1 TRIM39 SUSD4 NTMT1 PTPRK ANO3
AQP5 RPL26L1 PLEKHG4B SYNJ2BP DHX9 EEF1E1 USP24 RPS17 XKR9 DAG1 WFDC1 APOBEC3C ZNF3 CUL2 MMP7 AKAP8 NDST3 SLC26A9 ATP6V1E1 DPP6 CCDC87 SLC9C2 SLC25A10 RHBDD2 DUSP12
AP4B1 C3 EXO5 ETV1 CDC42 PSMD9 ACTN4 MAP4K5 TNIP3 FYRD1 CD164 BLMH PEX11B NGEF NCF2 ABCF3 COPA C1GALT1C1L SOWAHA THAP5 THAP9 IFT56 CD82 KXD1 C8orf76
HERC1 GBP2 SNX30 KCTD10 CYP2R1 MRPL11 AGPAT3 METTL16 VDR ABHD10 CHML SPINK5 ANKHD1-EIF4EBP3 CHPF2 FRS3 INTS12 CRACR2B CPNE8 DGAT1 YIF1A PKN2 NPRL2 LRRC56 STING1 RBM7
SLC25A22 SLTM PRXL2A EEF2K DEF8 MUC17 AASDH MRPL58 LIMD1 TATDN2 DPY19L4 APOBEC3D RBM39 GZF1 HAUS1 FABP5 CCL5 DPYD SMIM13 TSPAN16 CD68 CHKA NACA IDE TSC1
SPCS1 EMSY IVL TRAJ11 ERC1 NES ATP9B PLXNB2 ARTN RAB1B C10orf90 TSPAN18 ARFIP1 NSMCE2 BUD13 ADAM9 ZNF579 SUGP2 PSMB7 RELCH TCTN1 LZTFL1 STEAP1B LSM8 LRCH4
MT1A EPB41L3 TRAJ46 PNPLA6 CCDC85A EARS2 VDAC2 JMJD6 CAMSAP2 SLC25A46 COG6 TTC21B RPN2 CHM KBTBD6 ATP5PD EGFL7 HOXC5 CSNK1G3 SACK1G MGME1 UTP20 DYRK1B ZNF318 COL9A2
IL31RA KSR1 ARHGAP10 TBC1D25 GRAMD4 TMEM185B COG2 RPRD1B MEF2D RPL36 LZIC ISX LIPA TNFRSF10C DBNDD2 ZNF582 RGS2 RCBTB2 CALR3 HSDL2 DPH3 M1AP FBXO48 MROH1 SDK1
LMNTD1 NPW MLKL SCAP CDNF LRRC28 GTSF1 DKK1 C18orf21 LGR4 KANTR GNAI1 KLHL11 RIDA ACOX3 BCL9L NIN GAS2 TRMU CNIH1 NEK8 SGO1 IFNG NRDE2 STAM2
TMEM161B GJC1 EFHC1 MYO7B ANAPC10 MYL6 ADRA1D SELE GTF2I ALG14 RRS1 KRTAP1-5 TMEM95 ZNF337 PLAAT2 AMIGO3 AP5Z1 BNIP3 FAM167B GXYLT1 ZC3H8 PRMT2IP DLX2 PTHLH TNNI3
TMEM223 NUDT5 CDKN1C CD101 SCAF11 FAM89B EFNA5 SPHK2 C2orf68 ESRP2 RNF144B USP35 VNN3P TTC23L TOMM40 DNAJA1 RBBP5 TEFM VARS1 SZRD1 SLC25A44 RABAC1 MYO1B ZNF121 TRAPPC1
ANXA10 LDB2 TPD52L2 CARD14 RUBCN TERF2 SUCNR1 INSIG2 PSENEN TMEM41B FANCC EFEMP2 CTU2 SAMD8 FOXK1 IRAK1BP1 NUP210L DOK1 SERF2 CCDC102A CCDC141 PRSS2 LRRFIP1 ANTKMT CCL25
ASB14 C18orf32 WNT1 CALM2 CCDC121 MICAL2 MAPKAP1 AMHR2 PLCZ1 POLI TRIM27 PTBP3 MTERF2 TTC39A MAP4K2 CFAP58 MPP3 PPIH TM9SF3 SNAPC3 PDPK1 ROCK1 SUN2 TIAM2 EED
SAE1 KLHL22 ZMYND12 STPG2 SLC30A6 ATG9B LGALS3 DNPEP TNFRSF13B RIGI NCOA4 DYNLL2 MBTPS2 NOX3 PRUNE1 TRAJ43 ITGB3BP UNC79 TTC9 SQSTM1 MRPS11 ARV1 GAPT LRRC8C NUS1
SH3BP2 HIGD1A KCTD9 PCNX3 SCFD1 CISD1 RPS6KA1 TSNAXIP1 ZC3H6 SUGT1 LPIN1 CEP41 RAET1E PDSS2 DEK PBLD LEMD1 REXO5 ID1 AGPAT5 POLN SLC46A2 LDB1 PTK6 SRRM1
PI3 CSF2RB LYST TREX1 SPX KIAA0753 FTL CYP3A43 OAZ1 XXYLT1 GSPT1 ATXN7L2 OR10S1 SCG2 TIMM21 ZNF732 PPP2CA STX5 STT3B FAM234B VIT IGFL4 CRK CYP19A1 ASS1
HOMER3 EBP GCAT SUCO TBC1D4 TFCP2 MT1X CD69 SYNPO SEZ6 JUND PTAR1 ISCU PDE9A SESTD1 WDR62 RPS6KA2 POLR3H RPS6KC1 IGSF11 CCN1 CLASP1 H2BC15 OGFOD2 BSCL2
OVOL2 REX1BD IL5 IL11 ZNF668 FNBP4 TMEM185A SCNN1A PLXNA4 DENR CCNYL1 PEX26 NFU1 KANSL1 RNPC3 ZNF8 IFI35 GP1BB KLRC4-KLRK1 PDLIM5 GNA13 GRAMD1B ZNF440 BORCS8 DHX36
RSPH14 SPACDR H2AC4 PALS1 SNAPC5 GOLGA3 POM121C USP27X NDUFA7 GCC1 MRPL12 VPS8 QTMAN ABCA13 MOCS2 SPIRE2 ZNF808 HERC5 JOSD1 MED19 CRBN HOPX MRPS31 POLR2L AKAP9
GPD2 ARHGAP15 HIKESHI USP4 FAHD1 PTGS2 PNOC PIH1D2 SCN1B GNL3 CSTF2 MAGEB2 RPLP0 GRK4 VGLL4 LRRN4 EVL AKT3 COA7 ERGIC1 IKZF5 SYBU DNAJB2 COLGALT1 CDT1
N4BP3 DTX2 SLC25A32 MTFMT TMEM154 SPEG CCNE2 IRS2 CCDC42 P4HA3 OSGIN1 DNAJC5B GALNT3 SLC13A4 FAM9A SLBP METTL15 NDC1 FOXL1 TBL3 COX6B2 DEFB135 STN1 SLC38A1 AKR1C1
NLE1 SDF4 DCAF15 BACH2 METRNL RSAD2 PUF60 COMMD1 SLC35F2 MRPL50 DPH5 NLRP1 DPYS ANK2 TMEM60 PCSK9 ZNF93 TNFRSF18 PARP2 CCDC25 GDPD1 DNAH11 TNRC6A GIGYF2 IQGAP2
NAP1L4 MAP2K1 TNS4 ATP1B1 FMNL2 HS1BP3 MAD1L1 DDX51 TMTC3 MATCAP1 DHX8 COA1 SAMD12 TIMP1 CAVIN3 VWA8 STAT4 RNF7 ABCA9 MAN2C1 UNK ADGRL4 MIS18A KNL1 NUP54
NSUN3 ARMH1 STEAP1 CEP162 RUNDC1 NRM MAEA USP47 NCOA6 IGLV9-49 TERF2IP GPATCH2 TM9SF4 HSP90AA1 SELENOW UNC13D TAPBP MTCL1 NDUFAF4 TBC1D8 DCBLD2 RNF38 EPHA2 PROSER3 RRP36
CD37 TSKU ZNF543 CIP2A RAP2A SLC27A2 UBA1 DNHD1 BLNK LRRC32 VBP1 KCP FLACC1 LAMP3 RAD23B SPMIP8 BFAR TK1 GLS KLF5 ROS1 PABPC1 RCL1 SAT2 SLC6A19
KATNB1 ZNF324B FAM222B CYB5D2 NRG1 TCTA SEPTIN7 ZBTB26 RNF182 BCDIN3D COL19A1 CD320 PIM1 EIF4G2 CIMAP1D SNRPD2 ADGRD1 ZPR1 CRLF3 N4BP2L1 NCOA1 PTGDR2 EIF2D MTA3 RPS6
ECI1 PIK3AP1 PDIA4 MIER1 DAZAP2 CMTM4 H2AX ZNF589 M6PR AQP7 CDH1 DEPDC1B RESF1 MICB WDR87 DPH1 EPHA6 RTRAF TPRN BEX4 ZNF10 TRAPPC4 ASB8 TMEM216 EVPL
TBPL1 DNAH10OS ATG2A FAM81A ABCA8 GLT8D2 NPC2 LRR1 TMX3 PRELID1 TNFSF14 CDK19 DAB1 SLC35F6 SLC9A1 ST3GAL5 GATA1 USPL1 INO80 ZNF529 RHOA PDLIM1 NKIRAS2 APLF ELOA2
ABCA6 SEPTIN6 ARHGEF1 HSF2 SPACA6 HELQ HTR2B ACSM3 STK4 ERI3 LRRK1 EDC4 HPS4 PTPA ALG11 HAGH PDZD2 PURB GPCPD1 COX15 SLC16A1 YTHDC1 PEX3 RIPOR2 ANAPC5
RNF214 C3orf36 VPS33A ARFGEF3 ABCF2 PPP2R1B ACTL10 SOCS5 METTL2B DTWD2 BARD1 TMEM161A TNFRSF9 TYW1 KRTAP27-1 NR2F1 KDM8 ZNF695 ZNF598 TOP1MT SPTY2D1 PEX11G LAMP5 ARAP3 WDR91
ATG13 TFF1 NINJ1 TRAV13-1 SSTR5 OAZ3 PPCDC SLPI RALGPS1 H1-3 IGHMBP2 PPM1D AP3M2 REDIC1 USP15 ZNF33B RSPO2 GPR171 GTF2E1 TNFSF13B HRCT1 ZNF594 C6orf52 LATS1 VMA22
ST3GAL1 ARID1A TMEM106C OFCC1 COL12A1 CERS2 NEMF FMC1 CDC42BPG TMEM68 CDKAL1 RAP2C MYBPHL JAM3 POLR1C MTERF4 TSSK3 SLC39A10 MAPK14 TLE6 PRPF6 CDA KDELR1 CD226 HCST
MYO1G CHMP4C POGLUT2 CNOT8 MTMR4 PCK1 LTAP1 COPS2 PRSS22 COL4A5 CPTP STARD10 TRAJ31 PUS7L GRPEL1 NSUN6 CCR4 PAXBP1 NOC2L CD99L2 TRDN C1orf226 KLF1 NAGA LENG8
MEIOB DLEU1 IDI1 KRTAP2-4 YY1 LCK SFTPD MORC3 SELPLG LRRC37A3 PPP1R14B HTR5A PRADC1 CDC37L1 CASKIN2 MIIP POP1 TMPRSS11F RPS6KL1 ZBTB47 GNB1L THBS3 CDIPT ZNF282 RPP38
KPNA6 RBL2 SLC17A3 GALNT10 ANKLE2 NECTIN2 MZF1 CDC42SE1 PLPP3 DMKN RASA1 CRIPAK EIF1 LAMA1 FLAD1 TRAK2 KLC4 EXOC3L1 PC ROPN1L PSMA2 ZDHHC16 SH3BGRL2 FNIP2 SLF1
PIK3IP1 GLI2 GORASP1 CBFA2T3 TMEM272 LIN7C DAPK3 CEBPZ SH2B3 LDLRAP1 LNX1 WDR38 MGST1 FBXO39 HELZ2 ZNF827 GRAP2 MFN1 MYO1E TSPAN14 PARP10 MEGF9 COL16A1 PALLD CSGALNACT1
FAM107B H1-10 TRAPPC2 OSBPL9 NAA30 ZNF253 AKNAD1 TRIM37 RTL10 CNTRL CC2D1A RAB11A CCL16 VPS13C PRSS27 ZWILCH RAB40A AMN MDM4 GTPBP3 RTN3 CEP85L SHOC1 MIDEAS TOX4
PARP15 SFT2D1 IRF2BPL JUP ZNF778 MRNIP UBE2L5 CENPO RSRC2 MPRIP MBLAC2 PTRH1 ZNF25 CHUK CCNDBP1 ZSCAN12 CPOX MRPL43 MYL12B CEP57 SHKBP1 MAVS NAGS GADL1 GDE1
RMC1 LOC730098 SLC24A1 TLE2 MSH3 TNRC18 TRAC CFAP97 OR8D1 CRNKL1 PATL1 ATXN7 SRR CABLES2 TMEM243 C16orf95 CAMLG FLYWCH1 TSTD2 AK4 DHRS12 BARX2 RPP25L RMDN2 PSMD10
PLAUR NFX1 TNKS2 ADAM19 C11orf52 MYORG RWDD2B ARMC6 TP53 SRA1 EFNA3 ZNF576 USP32 RPL10A KIF20B LPCAT1 CCND3 SAA2 MAML2 RBL1 CHST3 SWI5 TCEANC CBX4 YKT6
LOC112694756 PPP1R12C ZNF749 DCAF13 XRN1 ZNF23 UNC45A CEP55 DNAAF19 OPN5 IGF1 INTS14 ZNF32 MSMP EFHD2 C19orf53 CCAR2 LEO1 SLC25A17 RPUSD3 APAF1 C16orf46 SNX11 CALM1 CRABP2
GLIPR1L2 ARHGEF2 SENP1 GDI1 GFM2 RCOR3 CCDC66 TBC1D24 KCND2 MIGA1 PIK3CA CXCR1 GPR180 LAMB1 ASCC1 ANKUB1 ZNF263 HLCS TOP2A LTV1 IL21 CHRDL2 CNBP FKBP8 TUBGCP5
PTPN2 KIAA0930 DCTPP1 AP3S1 SNAP91 BUB1B RPS25 RARB TTI2 C20orf96 MEMO1 TYMS CSF1R PLTP OTULINL DNASE1L3 NIP7 ZNF764 ZNF233 RPL3L CEP19 UBE2E1 DUT HMG20A BMERB1
SERPINB6 RIMOC1 TRMT10B CCDC137 TMEM221 DDX3X PRPF38B ELL3 CDKL5 TICRR SP8 EGFLAM CDC25C LIPT1 SYTL3 PLOD2 RLIM WDFY2 CLCN1 PTPRH USP43 CGB7 IL20RB LOC645967 GRK6
RSPH6A ZNF215 FBXO33 TBC1D5 RPL10 KRT13 NFAT5 RAB37 ANAPC11 POLDIP2 DNLZ ZBTB14 ADRA1A GPD1L DNM1 RND3 LMAN1L FMN2 HADHB ATP8A1 CHMP7 C21orf91 DNAH14 GTF2A2 CADM3
YTHDF2 FDPS PJA2 TJP2 TSN RNF212B TMEM91 EXOG ATP10B POLR1H PDXK CHEK2 GAPDH ZNF524 LSM12 TRIM10 MFHAS1 NUP62 LAG3 CCR2 ATP6V1H C1orf35 SIN3B CCDC59 PSMB8
RAD51B VMP1 ANXA2R RBM12B TMC6 CLEC2D MICALL1 CLK1 TMEM248 MRPL38 SRRD ZNF771 TLN2 SCIN XDH MOV10 UBR1 GSTO1 IGF2BP3 SOX5 HEPACAM2 SERTAD3 RTEL1-TNFRSF6B ZBTB4 DCP1A
HMBS LOXL3 PSCA PDZK1IP1 EPCAM NOTCH1 ITPRIPL1 KAT6B RAD17 TMBIM1 SAC3D1 PIP4P1 TDRD3 TMEM260 DTNA EIF4G3 SP7 FBXW11 CDH24 ZNF251 DCLK1 DESI1 MTX3 SNX14 C11orf98
TMEM9 PACSIN1 MCM5 RNF141 SYF2 EMC3 FOSB AFTPH INTS5 ITGB1BP2 TAF5L THAP8 EMC6 MFAP1 RRM2B NONO DISP3 HSD17B7 FTSJ3 TRAPPC12 FBXW5 CIMIP5 TSLP ZSWIM5 PRKCE
ADGRV1 OARD1 TACSTD2 MPP1 MMACHC TMEM234 ARRB2 RPL13A SAAL1 CD48 TRPM4 BBS4 CCDC18 CENPW EDA2R FGF9 MOV10L1 NLRP3 LY9 CLECL1 LIN54 SLC4A8 CNIH3 SKA2 SPG7
FPR1 DSTN RPS3 SPRING LEPROT MFAP3 NR3C1 TMEM14B MRPL1 CFAP299 RBM17 ALDH9A1 CFAP251 NEIL2 MAPK15 KCTD6 TOR4A CLDN23 TMEM183A OR2L3 CASP8 PPWD1 S100A10 DNAH5 TP53BP1
B4GALT6 HSPB1 COMMD2 PPP6C LYVE1 PUM3 E2F6 CRYBG2 NUB1 IRF3 RGS20 CD2BP2 ACCSL FAAP24 DSN1 CEP250 ABL1 CLK4 LCLAT1 GOLGA4 AQP3 CLCF1 AFF3 PHF12 RIIAD1
SCARA3 KBTBD7 SDCBP2 TMOD3 TOR1B AP1S3 ACRBP RIMS2 ABHD15 ZPLD1 CDC16 YBX3 UBR3 MIB2 DSE ZNF436 CYTH2 FBRS FLVCR1 GLI1 FNDC3B PRKCB B4GALT4 ARPC3 RBM14
TRIM25 INTS2 CHD3 EVX1 EXOC2 RIBC1 MEST NME7 NUDT8 TMEM245 ZNF17 BRSK1 GPAT3 BET1 EXOC3 KRT79 TRPM3 ETV3 CSPP1 ENTR1 LBHD1 SLFN13 ZNF391 CATSPERD GMCL1
CHCHD2 GALM CAMTA1 TCIRG1 OLFML3 TUBB PHB2 IGSF8 KMT2C MMP9 SEMA3E MEPE GADD45G PKIA FBXO36 FNBP1L RB1CC1 TMEM268 DUSP2 NDUFAF7 NLRX1 SH2B1 SCEL ETFA POFUT4
BCL6 CAST HS2ST1 B3GALT5 TENT4B SELENOM METAP1 B4GALT3 RHBDD3 LTBP3 SH3RF2 ETFDH TIPARP SAT1 DEDD TMEM37 NCF4 ZMAT2 SMG1 GFM1 PCOLCE MED11 MYC AARS1 SLC9A6
OXLD1 DTWD1 PIP4K2B RBM18 TSPAN15 ERLN PEX11A C1QTNF9 IL4R NAP1L1 NMT1 DOLPP1 EIF5 TMUB2 LAPTM4A SYCP2L IFT46 IPO11 SON NGLY1 ABCA4 RPL38 BCL10 CEP72 ARMC1
INSRR CFAP61 BCL6B ALCAM MLF1 MT-CO2 GLDN LSM14A SYNGR4 MFSD2A ODAD1 HNRNPA2B1 RPL39L EPB41L2 C8G PGK1 HK1 CHCT1 TAS2R30 ARL6IP5 LPCAT4 C19orf85 THYN1 MRPS16 DDX49
DGKK ZNF385C RAD1 RAPGEF4 CEP20 THAP4 IRGQ ARHGEF28 SUFU CACNA1C CXCR3 NFKB2 WDR74 CCR5 CENPP PNP BORCS7-ASMT CDK11B GPR141 URB1 ZBTB45 KLHDC8B JPH2 IL13RA2 MIR9-1HG
HLA-C PDC MGAT2 RPAP2 NFIX HARBI1 YWHAH IFITM3 ZNF302 CLEC2A NT5C UBR7 WASF2 MAF1 NBAS SLC35D1 PLA2G4B BCL2A1 GPRC5A BEST3 ZNF117 GMPPB ZSCAN22 AXL POT1
FSD1 TMEM160 KLHL23 RRN3 DPEP1 MKNK2 NFE2 ESYT3 MRPL57 H2AC20 KRTAP10-4 CHORDC1 DGCR8 LARP1B PPCS NDUFB3 DYNC1I2 ANKRD50 PPP1R13L PLAT SNX29 TOMM34 WRAP53 ST8SIA4 RFX5
TGOLN2 SPTBN4 SYNCRIP P2RX1 ZNF266 MCIDAS RABIF ERI2 TNNI3K HNRNPA3 RMDN1 ADRA1B SORL1 TNFRSF11A EZH2 CCDC167 DNAJC16 GDF11 EFTUD2 HGD TOX3 SRSF3 PARPBP UBE3D CXCL16
PECR GARIN5A IRF6 ERGIC2 SLC38A10 DDC NCBP2 NUP93 NOP14 UNC5CL RPL21 CYP27A1 DUXB ASH2L HCCS LYRM4 MKLN1 BLOC1S6 ACOT11 EOLA2 TRAF2 ANXA4 DPP9 SLC25A18 ATPAF2
SLC49A4 WBP2NL MARCHF4 H2AC12 LRRFIP2 UGT1A6 MTHFD2 SCMH1 CSNK2A1 PRR11 PAEP ATG10 CISD3 LDLR DIP2A COQ7 GYS1 SPDEF AAAS CHMP2A PPP2R5A LRRC47 RSL1D1 RPS24 DUSP14
GPR21 MTIF2 ARPC4 MTDH PRR15L STK16 MIMS1 MBD3 OR4K17 RUNX3 TMEM175 PDGFRA FLRT3 SF3B3 HUWE1 GTPBP2 OR51F2 CTXN3 CSMD2 SMC5 ATRAID ZNF426 IFFO1 LDAH SPAG7
GSTP1 AIF1L SEPTIN2 SLC4A2 SP5 DSCAML1 VCAM1 PPP1R37 SS18L1 TCF25 YARS2 TMPO IFT88 RPL12 SCARB1 SF3A1 CELA2B CCNB3 NQO2 FUNDC2 MARCKS TBX15 PDGFC RPL31 TMEM184A
ZRANB3 LILRB4 AMPH LACTB2 FUT3 IFIT2 PANK1 SPACA5 FOXO6 PTBP1 SESN3 IKZF4 STOML2 PECAM1 KATNBL1 UHMK1 TMEM230 COX8A CLN6 NDUFA2 FCF1 SLCO1B7 ALG5 SHB HMMR
LRPAP1 ZBTB11 CTSL GPC1 RFX3 PDCD6IP COX7A2 RGS3 ZSCAN30 MAD2L2 GATA6 FBXO41 POLM RNF220 LGALS12 ZNF669 NPAT TMC4 FRS2 DENND4C NXF1 BIN1 STAMBP AAR2 SNIP1
PKD1L2 MEGF6 MAD2L1 PSAT1 MGAT4B MRPL53 ENTREP2 CSNK2B ATP6V1F POFUT2 MTRF1L KPNA5 WRAP73 NSA2 ITGA7 HSPB2-C11orf52 GATM CCDC71L CIART SYNRG TRAPPC13 FAM117B SUCLA2 LARGE1 SRPRA
TDP2 RPS4X RASSF4 CHD1 SLC4A4 ZMYM1 GLT8D1 GOSR2 CYB561 DYNC2H1 CIITA HYAL3 ABCD2 C4orf33 ULK2 LGALS9 VILL TXNIP MEOX1 CEP70 HYCC1 NLRP4 FANCE DGAT2L6 PRELID2
INO80B WDR86 RHOB SPATA1 DDX55 KLF13 NELFB SH3TC2 CIAO3 FAM156A KDM4B ROR1 MBD6 PLEKHA1 UVRAG LRRC27 PEX6 PGBD1 CAV1 ULBP1 PFKFB2 H2BC21 DEPP1 CYP2U1 CUL5
MBNL1 TLR1 RNASEK-C17orf49 RCCD1 NUDT3 PLK3 UIMC1 PRKAR2A H3-3A GPR108 CCDC157 SLFN5 MTFP1 GSN ARL8B DAW1 USP48 SLC45A4 IZUMO1 TRPC1 AGPS PPTC7 STAG1 DUSP1 COX14
PPIL6 ZNF638 WRNIP1 STRN BRWD1 FDCSP PRNP TOMM20 SIRT5 KIF18A DDIT4 ATP6V0D2 NEK4 PSMC1 GRK3 ANKRD1 SRSF2 BET1L FAM161A ZBTB6 ZNF225 NAA38 LZTS2 NELFA C5orf63
SAYSD1 IRX5 PAGR1 TRAV14DV4 HOXA9 ATP5ME FZD4 AHR PKM ADAMTSL5 ELK3 BCL2L1 ZNF613 PGAP3 SPICE1 SLC41A3 IGLV1-36 ZBTB9 ANK3 GP6 NBL1 MCM3AP SIRT4 RHOT1 FRMD4B
SACK1A EIF2B1 CS AREL1 SLIT2 DNAAF10 ACTR3C SDC3 AFG2A BANF1 ADAM28 HSPB2 SLC8B1 METAP2 TRIM2 GRB7 PSTK NDUFB1 SPSB2 LYRM2 PTPRM RNF181 WDR1 CHFR CMTM1
ADGRE3 EIF5B ATF5 PUM1 ISCA2 MPEG1 DEDD2 EIF2B2 RBM15B EME2 CXCL8 CAPN15 LGALS1 HIGD2B FYTTD1 PRPF19 STAT6 ELOVL7 INTS6 HOXC9 RAB8A ZBTB5 RCAN2 UBXN2A ZCCHC4
GJB3 CNTNAP2 BAG3 RBKS LBH RBM10 SGPP1 AFAP1L1 PSMG4 ZNF335 MAP3K7CL FOXA3 TNPO1 ITLN2 IL20 RHPN2 DNM1L GPR15 ZNF366 SPAG1 HACL1 TIPRL HES7 IQANK1 VPS26A
CCDC15 SERHL2 THRAP3 GABARAP NRXN2 C11orf65 EPM2A USP16 EGR1 FIGNL1 RPS15 SPI1 OR2B6 ELMOD2 SORBS2 OR56B1 R3HDM2 APOE BNIP3L CARS2 WDR45B ATXN1L TRIB1 SEC14L2 UQCC6
GOLGA5 RGS9 PSMB5 PIK3R3 FSCN1 XPC CNN1 PHLPP1 PTPN14 TYW3 KMT5C SFN C1orf141 IL23R ACAD10 KIF26B DORIP1 SCUBE2 NR2C1 PRSS55 ERCC1 CITED4 UBAC2 RBSN EPHA5
CNDP2 KDM3B NOX5 KIAA0825 RNF215 AMBRA1 MYH10 NVL PLK4 CIZ1 RHOBTB2 ABCC2 ANXA6 MAT1A TUBA1C LEPR MAP3K10 STK33 TSHR SAP130 IGFLR1 NKPD1 TENT5B DDAH1 PAK1
GRIA3 FBXL17 SSC5D HAGHL TEN1 CENATAC PARL PCNA PITPNB AIFM2 CALHM3 PDE6A SDHAF1 MPO IARS2 PDZD7 VPS45 ZNF518A NECAP2 PBRM1 TBCD TMA16 AIM2 LTB4R KATNIP
SRCIN1 PHLDA2 TRIM5 KIF9 MRPS18B MAP3K20 MTMR9 FAXDC2 PRTFDC1 TAF10 EXOSC1 PCID2 ACAT1 SEC23IP KRT8 NFKBIE DDN OSBPL2 ZBTB7C BRD3OS DRAM1 EFNA4 TRAF3IP2 AFAP1 RAB44
BBS12 ARHGAP31 KRI1 CCL26 FSTL4 PRSS42P GBF1 STXBP5 ZFAT NARF TJP1 RHOBTB3 PLCG2 YWHAG SIPA1 ZAR1L ZNF148 PNPLA1 RNF14 FKBP11 RPS19BP1 PSMD13 PFAS CTBP2 RAB1A
KRTAP4-6 VEPH1 SUV39H1 KIZ TEAD1 ERVK3-1 GNAI3 MPHOSPH8 ATXN2 SUMF2 SEC31B HIP1 ZMIZ1 APOBEC1 ASB7 CES2 ZMYM5 FBXL12 ZDHHC7 HPS1 DOCK11 CLTCL1 NPLOC4 SELENOH RHBDF2
CDCA8 ESPN TNFRSF21 SUCLG2 ATIC ZNF24 UQCC3 ARHGEF38 ATP5F1B L3HYPDH VMAC MICALL2 SLC39A7 RPS7 PPP2R2C FABP3 KLRD1 SMARCC1 TAF11 SERPINF1 TTLL11 CACUL1 AKR1E2 CLSTN3 SMG8
AATF CBX6 GPHRA PAM INPP5B TMEM101 ELOVL3 HM13 ODF1 INTS1 IRAK2 HSPA13 ZNF736 BIN3 NDUFAF8 ZNF672 GAS2L3 ABCB9 HLA-B SFMBT1 SEMA4F GPSM3 NPIPB2 MPZL3 DDX47
RHAG GATC CDYL DNAJC2 PEAK1 ATF7 MASTL GIT2 NACC1 INPP4B TM4SF1 MAFF ZBED1 PCDH12 RELL1 IVD TRAJ26 ZNF740 FBXO3 RARS1 TUT4 ZNF76 STMP1 KLF16 SHISA4
TMEM65 TRIM66 LRRC71 LRRCC1 GDF15 RB1 PIGQ KRTAP4-2 ATP5MC1 SIRPB2 MFN2 FUCA2 NAA35 PKIG CASP4 TMT1B ANKHD1 FAM81B CARD6 FAM227A KLF7 PRRX1 GBP1 SLC38A9 GNPDA1
SLC16A10 MMP15 SUPV3L1 SLC35F5 SH2D3C FGD4 ANKRD10 H2BC26 PLEKHG7 U2AF2 GUK1 ISG20 GTPBP8 FBLN7 ZNF142 NCAPH KEL RUVBL2 GGT7 TAS2R1 ZNF823 TAB3 ANO8 SLC22A2 CDC42BPB
ANAPC13 GPX4 HNRNPC GRWD1 SGMS2 MCC PIDD1 BEND7 TXNL4A RWDD2A AK5 ZSCAN25 KANSL1L IKBIP FOXP4 ANP32B SAP18 DNAJB12 AFG2B LRRC34 BEGAIN CRY2 BMPR1A EGR2 SYT7
SRRM5 RASGEF1C BAD DRC3 TRUB2 RASGRF2 KPNA4 MESD ZFYVE9 BBOF1 MAGIX DHODH COMMD10 PBK PXT1 MAP7D3 CNOT4 NCOR2 UBLCP1 FOS MAGI1 USP8 GREB1L NEK6 SLC20A2
COL1A1 NANP PTS NQO1 ST20 DEFB124 NDUFC1 BRSK2 OR13C2 RHBDL3 TNFRSF8 NHERF2 PHF20L1 CDH16 BYSL CDKN2C WDR13 ASH1L ARMCX1 GNL1 MYO1A FBXL20 C6orf141 KALRN ADGRE1
SLC27A3 VSIG10 HSPA4L ARMH4 MEAK7 UFSP1 EPN1 NCOR1 CEBPG SIK3 LYZL2 ESF1 COL14A1 ZFAND5 FLYWCH2 NOM1 SYNDIG1 FLT3LG ERO1A CCDC142 SAMD7 SELENOK BRK1 SCP2 TRAPPC9
NUDT18 OR10Z1 TMED7 TSPAN5 SPAST TRMT2A ZNF575 ATP6V0A2 PGGHG CYB561D1 UBN2 ACOX1 CAMP C1R SPATC1L SPPL2B DDX59 PITPNA HAL SLC16A9 ARMH3 TBC1D32 SEL1L GNAO1 NFKBID
DICER1 LGALS4 C11orf91 NUDCD1 UBAP2 DSCR8 NANOS3 WNT5A ATP11C DNAJC17 HDHD2 TAF1A LTC4S ART4 EPB41L5 TRIM15 PABPC4 SSU72 HSF1 ACTL6A CFDP1 TRIM47 NUDT21 PTDSS1 CNIH4
SMIM15 PTGES3 MPI KRR1 TMEM238L HMBOX1 OSBPL11 PGAP1 NPM1 SPATA4 CUZD1 ABCA10 WDR41 MCUR1 IRAK4 ZNF394 WDR81 CFAP298-TCP10L HOMER2 CLIP4 MRM3 GGA1 ANGPT1 MYL11 ERGIC3
ABI3 BRDT PDAP1 CYB5R4 WDR36 ZZEF1 SUPT16H PFKM CDC45 HNRNPH1 SPC25 TBC1D7 LRRD1 CCRL2 ZNF169 MAT2B TMEM42 MRPS23 ZFPL1 NAT1 TMED2 MRPS26 PYGL MEGF10 CNOT2
FAP NOTCH4 LIG4 LIN37 CEMP1 LONP1 RARS2 ST3GAL3 ZNF513 RETREG2 BCAS3 PATJ DOT1L TBC1D19 EDDM13 LGALS8 SMG5 RCC1 TNC SPRY1 KIF23 ABI3BP BCO2 ZNF555 RANBP17

Transcription factor: JUNB (JunB proto-oncogene, AP-1 transcription factor subunit)
